Organism: Homo sapiens
Source: MSigDB 2026.2.Hs, GO biological process

Members (28):
ELOVL1 LSR KLF4 FA2H UGCG TP63 DSG1 ALOXE3 HDAC3 CLDN1 IL18 KRT16 KDF1 NFKBIZ FLG PLEC HRNR FLG2 CLDN4 GRHL3 GBA1 ALOX12 CYSRT1 ABCA12 TMEM79
DSC1 ALOX12B SFN

Gene list: GOBP_ESTABLISHMENT_OF_SKIN_BARRIER
establishment of skin barrier
Exact source: GO:0061436
